Disease: Spontaneous abortion
Species: Homo sapiens
Database: DisGeNET, all sources
UMLS: C0000786
Class: Pathologic Function

Score 0.3 or more (109):
- JAK2 (Janus kinase 2)
- MGP (matrix Gla protein)
- AGTR1 (angiotensin II receptor type 1)
- IGF2 (insulin like growth factor 2)
- AHR (aryl hydrocarbon receptor)
- ALPG (alkaline phosphatase, germ cell)
- APOE (apolipoprotein E)
- ARNT (aryl hydrocarbon receptor nuclear translocator)
- CEACAM1 (CEA cell adhesion molecule 1)
- CD7 (CD7 molecule)
- CD8A (CD8 subunit alpha)
- CD68 (CD68 molecule)
- CD69 (CD69 molecule)
- CEACAM5 (CEA cell adhesion molecule 5)
- COL1A1 (collagen type I alpha 1 chain)
- COL1A2 (collagen type I alpha 2 chain)
- COL4A6 (collagen type IV alpha 6 chain)
- COL5A1 (collagen type V alpha 1 chain)
- COL5A2 (collagen type V alpha 2 chain)
- COL6A1 (collagen type VI alpha 1 chain)
- COL6A3 (collagen type VI alpha 3 chain)
- COL9A2 (collagen type IX alpha 2 chain)
- COL13A1 (collagen type XIII alpha 1 chain)
- CSF3 (colony stimulating factor 3)
- CYP1A1 (cytochrome P450 family 1 subfamily A member 1)
- CYP24A1 (cytochrome P450 family 24 subfamily A member 1)
- DHFR (dihydrofolate reductase)
- ECM2 (extracellular matrix protein 2)
- ECM1 (extracellular matrix protein 1)
- EMP1 (epithelial membrane protein 1)
- FGF7 (fibroblast growth factor 7)
- FN1 (fibronectin 1)
- IFI6 (interferon alpha inducible protein 6)
- GLS (glutaminase)
- HABP2 (hyaluronan binding protein 2)
- HSD17B1 (hydroxysteroid 17-beta dehydrogenase 1)
- IFI35 (interferon induced protein 35)
- IFNA10 (interferon alpha 10)
- IGF1 (insulin like growth factor 1)
- IGFBP1 (insulin like growth factor binding protein 1)
- IGFBP3 (insulin like growth factor binding protein 3)
- IGFBP6 (insulin like growth factor binding protein 6)
- IL1B (interleukin 1 beta)
- IL5RA (interleukin 5 receptor subunit alpha)
- IL6 (interleukin 6)
- IL9 (interleukin 9)
- IL11 (interleukin 11)
- IL12B (interleukin 12B)
- IL16 (interleukin 16)
- INHA (inhibin subunit alpha)
- CXCL10 (C-X-C motif chemokine ligand 10)
- ITGB4 (integrin subunit beta 4)
- ITGB6 (integrin subunit beta 6)
- CD82 (CD82 molecule)
- LAMA4 (laminin subunit alpha 4)
- LGALS3 (galectin 3)
- LIF (LIF interleukin 6 family cytokine)
- MAP2 (microtubule associated protein 2)
- MGAT2 (alpha-1,6-mannosyl-glycoprotein 2-beta-N-acetylglucosaminyltransferase)
- MMP7 (matrix metallopeptidase 7)
- MMP11 (matrix metallopeptidase 11)
- MMP12 (matrix metallopeptidase 12)
- MMP15 (matrix metallopeptidase 15)
- MMP19 (matrix metallopeptidase 19)
- MUC4 (mucin 4, cell surface associated)
- CEACAM6 (CEA cell adhesion molecule 6)
- NCAM1 (neural cell adhesion molecule 1)
- PAEP (progestagen associated endometrial protein)
- PGF (placental growth factor)
- PRLR (prolactin receptor)
- KLK10 (kallikrein related peptidase 10)
- PTGIS (prostaglandin I2 synthase)
- PTHLH (parathyroid hormone like hormone)
- RBP4 (retinol binding protein 4)
- SERPINB3 (serpin family B member 3)
- SERPINB4 (serpin family B member 4)
- SST (somatostatin)
- TFRC (transferrin receptor)
- TGFB1 (transforming growth factor beta 1)
- TGFBI (transforming growth factor beta induced)
- TGFBR1 (transforming growth factor beta receptor 1)
- TIMP2 (TIMP metallopeptidase inhibitor 2)
- TIMP3 (TIMP metallopeptidase inhibitor 3)
- TNR (tenascin R)
- TRAF1 (TNF receptor associated factor 1)
- TNFSF13 (TNF superfamily member 13)
- TNFSF10 (TNF superfamily member 10)
- CD164 (CD164 molecule)
- CD84 (CD84 molecule)
- CD163 (CD163 molecule)
- CRISP3 (cysteine rich secretory protein 3)
- FST (follistatin)
- IFI44 (interferon induced protein 44)
- SPAG5 (sperm associated antigen 5)
- CD226 (CD226 molecule)
- DIAPH2-AS1 (DIAPH2 antisense RNA 1)
- IL24 (interleukin 24)
- MAPRE3 (microtubule associated protein RP/EB family member 3)
- SDF2L1 (stromal cell derived factor 2 like 1)
- FLRT3 (fibronectin leucine rich transmembrane protein 3)
- FETUB (fetuin B)
- CHIA (chitinase acidic)
- ACKR4 (atypical chemokine receptor 4)
- IL20RA (interleukin 20 receptor subunit alpha)
- PCDHA3 (protocadherin alpha 3)
- MMP26 (matrix metallopeptidase 26)
- LGALS14 (galectin 14)
- ACE2 (angiotensin converting enzyme 2)
- CSRNP3 (cysteine and serine rich nuclear protein 3)

Score 0.1 to 0.3 (56):
ALB, BIN1, DNAH5, DNM2, FGA, FGB, FGG, DRC4, HOXA13, MPL, MYF6, RPGR, RYR1, SPAG1, THPO, WRN, XIST, OFD1, DNAH11, GPHN, CCNO, DNAAF11, DNAH1, DNAI1, STK36,
NME8, ZMYND10, HYDIN, DNAAF5, CCDC40, ODAD2, DNAAF2, CFAP298, MTMR14, DNAI2, ODAD4, DNAL1, RSPH3, CFAP300, DRC2, RSPH1, DRC1, ODAD1, LRRC56, ODAD3, DNAAF1, DNAAF6, DNAAF4, RSPH9, GAS2L2,
CCDC39, MCIDAS, RSPH4A, DNAAF3, DNAJB13, DNAAF19

Score below 0.1, mostly text-mined (23):
- MTHFR (methylenetetrahydrofolate reductase)
- HLA-G (major histocompatibility complex, class I, G)
- ACP1 (acid phosphatase 1)
- NOS3 (nitric oxide synthase 3)
- SERPINE1 (serpin family E member 1)
- AR (androgen receptor)
- ASPH (aspartate beta-hydroxylase)
- CYP1B1 (cytochrome P450 family 1 subfamily B member 1)
- ACE (angiotensin I converting enzyme)
- IL1RN (interleukin 1 receptor antagonist)
- ITGB3 (integrin subunit beta 3)
- KIR2DL1 (killer cell immunoglobulin like receptor, two Ig domains and long cytoplasmic tail 1)
- KIR2DL2 (killer cell immunoglobulin like receptor, two Ig domains and long cytoplasmic tail 2)
- MBL2 (mannose binding lectin 2)
- PAPPA (pappalysin 1)
- PGR (progesterone receptor)
- POMC (proopiomelanocortin)
- TNFRSF1A (TNF receptor superfamily member 1A)
- TYMS (thymidylate synthetase)
- NCR2 (natural cytotoxicity triggering receptor 2)
- NCR1 (natural cytotoxicity triggering receptor 1)
- GNLY (granulysin)
- NCR3 (natural cytotoxicity triggering receptor 3)
